Gene set: LINC00502
Species: Homo sapiens
Database: Enrichr library lncHUB lncRNA Co-Expression
Set type: genes whose expression correlates most with the named gene across public RNA-seq samples
Resource: https://amp.pharm.mssm.edu/lnchub/

Genes (100):
WNT10B, SH3BP5, QPCT, AKR1B1, DHCR7, RLBP1, NR5A1, LDLR, SPMIP5, CLRN1, MAP3K15, DMAP1, CYB5B, PDE2A, JAZF1, FDFT1, MVK, HSD3B2, RXFP3, GPR3, FDX1, ALKAL2, CIMIP2B, TMPRSS9, TBX3,
LOXL4, BORCS7-ASMT, STAR, TAFA4, FDPS, KLHDC8B, LAMC3, EML6, AS3MT, PRKACA, EFCAB9, ANKDD1A, SOAT1, SCARB1, GSTA4, DLK1, CIB4, SHOC1, CYP11A1, SEMA6B, HMGCS1, NPTX2, ITGA10, HSPE1-MOB4, MOB4,
RMDN2, GNS, MC2R, ASB4, CYP11B1, INHA, C2CD2, CYP17A1, TBXA2R, ANGPTL7, MMAB, STARD4, MVD, AGRP, REXO1, PEG3, HMGCR, FLYWCH2, TUBB4A, ASH2L, ERG28, ZNF836, ACAT2, PLBD2, NDN,
FDXR, OR5J2, MAMSTR, SCAP, LONP1, KCNK3, SLC23A2, GRAMD1B, FATE1, PLD5, HSPD1, CYP21A2, RAET1G, EBP, IDI1, ASB17, OR6C3, TMEM229B, SULT2A1, MSMO1, LSS, OTOA, GSTA3, SIGLEC11, HAPLN1
